NONIVAMIDE
Homo sapiens, Probes & Drugs

Targets (16):
- BLM (BLM RecQ like helicase): biochemical pActivity 4.3
- TRPV1 (transient receptor potential cation channel subfamily V member 1): biochemical pActivity 6.26
- NFO: biochemical pActivity 6.15
- CYP1A2 (cytochrome P450 family 1 subfamily A member 2): biochemical pActivity 4.9
- ALDH1A1 (aldehyde dehydrogenase 1 family member A1): biochemical pActivity 4.6
- TRPV4 (transient receptor potential cation channel subfamily V member 4): biochemical pActivity 6.26
- CYP3A4 (cytochrome P450 family 3 subfamily A member 4): biochemical pActivity 5.4
- ALOX15 (arachidonate 15-lipoxygenase): biochemical pActivity 4.6
- FTL (ferritin light chain): biochemical pActivity 4.55
- TRPV2 (transient receptor potential cation channel subfamily V member 2): biochemical pActivity 6.26
- CYP2D6 (cytochrome P450 family 2 subfamily D member 6 (gene/pseudogene)): biochemical pActivity 4.6
- PMP22 (peripheral myelin protein 22): biochemical pActivity 5.07
- CYP2C9 (cytochrome P450 family 2 subfamily C member 9): biochemical pActivity 5.5
- CHRM1 (cholinergic receptor muscarinic 1): biochemical pActivity 5.8
- CYP2C19 (cytochrome P450 family 2 subfamily C member 19): biochemical pActivity 5.1
- HPGD (15-hydroxyprostaglandin dehydrogenase): biochemical pActivity 4.65
